Phenotype: decreased mesenteric fat pad weight
Species: Rattus norvegicus
Database: Rat Genome Database, Mammalian Phenotype annotations
Description: less than average weight of the encapsulated adipose tissue associated with the mesentery
Identifier: MP:0009299
Synonyms: decreased mesenteric fat depot weight; reduced mesenteric fat depot weight; reduced mesenteric fat pad weight
Parent terms: is a abnormal mesenteric fat pad morphology

Genes whose perturbation gives this phenotype (4):
- Camk2n1 (calcium/calmodulin-dependent protein kinase II inhibitor 1): PMID:31327268
- Cfb (complement factor B): PMID:28739975
- Ghsr (growth hormone secretagogue receptor): PMID:12045256
- Hsd11b2 (hydroxysteroid 11-beta dehydrogenase 2): PMID:26077568
